Set: Poorly Differentiated Thyroid Carcinoma
Species: Homo sapiens
Database: Harmonizome dataset DisGeNET Gene-Disease Associations
Link: https://www.disgenet.org/browser/0/1/0/C1266050
Set type: disease
Association: gene-disease associations curated from genetic association studies
Measurement: genetic association by data aggregation from genome-wide association and other genetic association studies

Genes (50):
PPARG, STAT3, TRIM13, AGER, BCL2, IL1B, PIK3CG, S100A8, CCN3, PLK1, IDO1, NKX2-1, PIK3CA, EGF, IL6, HRAS, MAPK8, SYT1, PIK3CB, PTGS2, CD274, CCDC6, TAS2R38, RET, BRAF,
WNK1, NRAS, CXCL8, MPO, ALK, IMP3, TG, TNF, PTCH1, TLR4, F9, PER2, MAPK3, AKT1, VIM, PIK3CD, TERT, SLC5A5, PSME3, DUSP6, GPX1, RELA, GORASP1, AIF1, TP53
